Organism: Drosophila melanogaster
Source: FlyBase gene groups

Dna helicases (DNAHEL) (29):
Blm CG11403 Dna2 dpa Fancm hay Irbp Mcm2 Mcm3 Mcm5 Mcm6 Mcm7 mle mtDNA-helicase mus301 obe Pif1 PolQ pont rec RecQ4 RecQ5 rept Rhau rin
Rtel1 Suv3 Upf1 Xpd

Rna helicases (RNAHEL) (59):
CG9143, Dbp45A, CG3225, Mtr4, spn-E, kz, pit, Prp5, SoYb, bel, Upf1, rin, Brr2, CG6418, CG10333, Hel25E, vas, Rm62, CG10077, me31B, CG14443, CG7878, CG31368, pea, eIF4A,
Helz, Dbp21E2, BoYb, Dhx15, Dbp80, CG9630, pths, Gem3, Suv3, CG32533, CG6701, ath, CG1582, tst, ais, mle, Ddx1, Rhau, CG8611, Ddx56, armi, Dbp73D, abs, Rs1, CG32344,
Mov10, CG6204, CG5800, mahe, CG8915, Setx, Prp16, CG7483, l(2)37Cb

Gene group: Helicases (HEL)
Identifier: FBgg0001581
Parent terms: subgroup of Nucleic acid conformation isomerases (NCISO)
Child terms with annotated genes: Dna helicases (DNAHEL) (29); Rna helicases (RNAHEL) (59)
